Organism: Homo sapiens
Source: Enrichr library DisGeNET
Set type: genes associated with a disease
Resource: https://www.disgenet.org

Genes (40):
ABCB1, ABCB4, ABCC1, ABCC3, AKT1, ATM, ATR, BAAT, BCL10, BRAF, CCL28, CCND1, CD38, CD52, CLLS2, DUSP5, FANCB, FCER2, ICAM1, IGHV3-23, IGHV3-75, IS4, ITGAX, KRT20, LOC102723407,
MARCKSL1, MS4A1, MTCP1, MYC, RIMS2, SIRT1, SIRT2, SOAT1, TBC1D9, TCL1A, TCL1B, TFRC, TP53, TRBV20OR9-2, WLS

Gene set: Prolymphocytic Leukemia
